Bleeding ulcer
Homo sapiens, DisGeNET, all sources

UMLS: C0333291
Class: Disease or Syndrome

Score below 0.1, mostly text-mined (16):
- ATP12A (ATPase H+/K+ transporting non-gastric alpha2 subunit)
- ATP4A (ATPase H+/K+ transporting subunit alpha)
- AGT (angiotensinogen)
- SLCO1B1 (solute carrier organic anion transporter family member 1B1)
- APC (APC regulator of Wnt signaling pathway)
- BCL2 (BCL2 apoptosis regulator)
- CYP2C19 (cytochrome P450 family 2 subfamily C member 19)
- ACE (angiotensin I converting enzyme)
- EDN1 (endothelin 1)
- IL1B (interleukin 1 beta)
- MT-CO1 (mitochondrially encoded cytochrome c oxidase I)
- PTGS1 (prostaglandin-endoperoxide synthase 1)
- PTGS2 (prostaglandin-endoperoxide synthase 2)
- TNF (tumor necrosis factor)
- CHST2 (carbohydrate sulfotransferase 2)
- STING1 (stimulator of interferon response cGAMP interactor 1)
